protein polymerization
Homo sapiens, Gene Ontology annotations

The process of creating protein polymers, compounds composed of a large number of component monomers; polymeric proteins may be made up of different or identical monomers. Polymerization occurs by the addition of extra monomers to an existing poly- or oligomeric protein.

Identifier: GO:0051258
Synonyms: protein polymer biosynthesis; protein polymer biosynthetic process; protein polymer formation
Parent terms: is a protein-containing complex assembly
Child terms with annotated genes: free ubiquitin chain polymerization (7); actin filament polymerization (31); intermediate filament polymerization (1); microtubule polymerization (48)
Aspect: biological process
Evidence codes: IDA direct assay; IEA electronic annotation; IMP mutant phenotype; ISS sequence or structural similarity

Genes annotated directly (17):
- FGG (fibrinogen gamma chain): involved in, IMP PMID:12706644; IEA
- VTN (vitronectin): involved in, IEA
- FGA (fibrinogen alpha chain): involved in, IDA PMID:12706644; IEA
- ORC4 (origin recognition complex subunit 4): involved in, IEA
- CHMP4B (charged multivesicular body protein 4B): involved in, IDA PMID:18209100
- CHMP2A (charged multivesicular body protein 2A): involved in, IMP (has input CHMP3) PMID:23051622; IMP (has input CHMP4A) PMID:24878737
- MID1IP1 (MID1 interacting protein 1): involved in, ISS; IEA
- ARL6 (ARF like GTPase 6): involved in, ISS
- NEFL (neurofilament light chain): involved in, IEA
- CASQ2 (calsequestrin 2): involved in, IDA PMID:17881003; IDA PMID:22123818; IEA
- CHMP4A (charged multivesicular body protein 4A): involved in, IMP PMID:18209100; IMP (has input CHMP2A) PMID:24878737
- DNM2 (dynamin 2): involved in, IDA PMID:34744632
- CASQ1 (calsequestrin 1): involved in, IDA PMID:22337878; IEA
- MAPT (microtubule associated protein tau): involved in, IMP PMID:27044754
- CHMP3 (charged multivesicular body protein 3): involved in, IDA (has input CHMP2A) PMID:23051622
- GPX4 (glutathione peroxidase 4): involved in, IMP PMID:17630701
- FGB (fibrinogen beta chain): involved in, IDA PMID:12706644; IEA

Further genes annotated to more specific terms (86):
ABL1, ACTB, AIF1, AKAP9, ANG, ARHGAP6, ARPC2, ARPC4, BLOC1S2, CATIP, CCDC57, CCDC66, CEP192, CFAP100, CKAP5, CLASP1, CLASP2, CNP, COBL, CORO7, CPAP, CSNK1D, DIAPH1, DIAPH2, DIAPH3,
FAM107A, FGF13, FHDC1, GOLGA2, GSN, HAUS2, HDGFL3, INF2, JAK2, KRT5, LMOD2, MAP4, MAP7D3, MAPRE1, MICALL2, MSRB1, MSRB2, MZT1, MZT2A, MZT2B, NDE1, NDEL1, NEDD1, NIN, PCNT,
PREX1, PRKN, RAC1, RANBP9, RNF135, SLAIN1, SLAIN2, SSNA1, TPPP, TPPP2, TPPP3, TPX2, TRIM32, TRIM6, TRPV4, TTC17, TUBA1A, TUBB1, TUBG1, TUBG2, TUBGCP2, TUBGCP3, TUBGCP4, TUBGCP5, TUBGCP6,
UBE2C, UBE2K, UBE2S, VIL1, WAS, WASF1, WASF3, WASHC3, WASHC5, WASL, ZNF207
